# positive regulation of epidermis development

Organism: Homo sapiens
Source: Gene Ontology annotations
Aspect: biological process
Evidence codes: IEA electronic annotation; ISS sequence or structural similarity

Any process that activates or increases the frequency, rate or extent of epidermis development.

Genes annotated directly (5):
- ELAPOR2 (endosome-lysosome associated apoptosis and autophagy regulator family member 2): involved in, ISS
- KRT10 (keratin 10): involved in, ISS
- KRT2 (keratin 2): involved in, ISS; IEA
- PPARD (peroxisome proliferator activated receptor delta): involved in, IEA
- TMEM79 (transmembrane protein 79): involved in, ISS; IEA

Further genes annotated to more specific terms (27):
- ALOX15B (arachidonate 15-lipoxygenase type B)
- BMP4 (bone morphogenetic protein 4)
- COPS3 (COP9 signalosome subunit 3)
- CYP27B1 (cytochrome P450 family 27 subfamily B member 1)
- DSG1 (desmoglein 1)
- DSP (desmoplakin)
- ETV4 (ETS variant transcription factor 4)
- FOXC1 (forkhead box C1)
- IL20 (interleukin 20)
- KDF1 (keratinocyte differentiation factor 1)
- KRT14 (keratin 14)
- MACROH2A1 (macroH2A.1 histone)
- MACROH2A2 (macroH2A.2 histone)
- MED1 (mediator complex subunit 1)
- MIR125B1 (microRNA 125b-1)
- NCOA3 (nuclear receptor coactivator 3)
- NME2 (NME/NM23 nucleoside diphosphate kinase 2)
- NUMA1 (nuclear mitotic apparatus protein 1)
- PKP1 (plakophilin 1)
- PRKCH (protein kinase C eta)
- SFN (stratifin)
- SFRP4 (secreted frizzled related protein 4)
- SPRR5 (small proline rich protein 5)
- SULT2B1 (sulfotransferase family 2B member 1)
- TRIM16 (tripartite motif containing 16)
- VDR (vitamin D receptor)
- ZBED2 (zinc finger BED-type containing 2)

Identifier: GO:0045684
Synonyms: positive regulation of epidermal development; up regulation of epidermis development; up-regulation of epidermis development; upregulation of epidermis development
Parent terms: is a regulation of epidermis development; is a positive regulation of developmental process
Regulates: positively regulates epidermis development
Child terms with annotated genes: positive regulation of epidermal cell differentiation (27)
